Cell type: Intra-aortic hematopoietic cell, Embryo
Species: Mus musculus
Database: CellMarker 2.0
Papers: Hemogenic Endothelial Cells Can Transition to Hematopoietic Stem Cells through a B-1 Lymphocyte-Biased State during Maturation in the Mouse Embryo. Stem cell reports 2019 (PMID 31231025)
Tissue: Embryo
Condition: normal

Marker genes (3):
- Pecam1 (platelet/endothelial cell adhesion molecule 1): experiment (PMID 31231025)
- Adgrg1 (adhesion G protein-coupled receptor G1): reported as Gpr56; experiment (PMID 31231025)
- Kit (Kit proto-oncogene receptor tyrosine kinase): experiment (PMID 31231025)
